Organism: Mus musculus (genes given as human orthologs)
Source: Harmonizome dataset MPO Gene-Phenotype Associations
Set type: phenotype
Association: gene-phenotype associations from phenotyping studies of knockout mice
Measurement: association by various assays depending on phenotype

Genes (7):
CRABP2, TBX2, PTK7, KIF7, TFAP2B, HOXD13, INPP5E

Gene set: postaxial polydactyly
Link: http://www.informatics.jax.org/searches/Phat.cgi?id=MP:0009744
